Organism: Danio rerio
Source: Gene Ontology annotations
Aspect: biological process
Further genes annotated only to more specific terms: 436
Evidence codes: IEA electronic annotation

Genes annotated directly: involved in, IEA (4):
dand5, fgfr1a, fgfr2, smad2

GO term: regionalization
The pattern specification process that results in the subdivision of an axis or axes in space to define an area or volume in which specific patterns of cell differentiation will take place or in which cells interpret a specific environment.
Identifier: GO:0003002
Parent terms: is a pattern specification process
Child terms with annotated genes: tripartite regional subdivision (14); anterior/posterior pattern specification (172); dorsal/ventral pattern formation (104); proximal/distal pattern formation (7); specification of animal organ identity (4); specification of animal organ position (3); spinal cord patterning (11); neural tube patterning (43); midbrain-hindbrain boundary initiation (1); forebrain regionalization (4); segmentation (82); neural plate regionalization (12); left/right pattern formation (204)
